SIK2
Homo sapiens, miEAA, miRTarBase mature

microRNAs (43):
hsa-miR-122-5p hsa-miR-1229-3p hsa-miR-125b-5p hsa-miR-1304-3p hsa-miR-142-3p hsa-miR-143-5p hsa-miR-181a-5p hsa-miR-1976 hsa-miR-218-5p hsa-miR-2276-3p hsa-miR-24-3p hsa-miR-3124-3p hsa-miR-3135b hsa-miR-3652 hsa-miR-3679-3p hsa-miR-4279 hsa-miR-4284 hsa-miR-4430 hsa-miR-4436b-5p hsa-miR-4438 hsa-miR-4676-5p hsa-miR-4722-3p hsa-miR-4740-3p hsa-miR-4768-5p hsa-miR-4786-3p
hsa-miR-504-3p hsa-miR-564 hsa-miR-5693 hsa-miR-5698 hsa-miR-575 hsa-miR-6499-3p hsa-miR-6727-3p hsa-miR-6747-3p hsa-miR-6778-3p hsa-miR-6789-3p hsa-miR-6809-3p hsa-miR-6833-3p hsa-miR-6845-3p hsa-miR-6873-3p hsa-miR-6890-3p hsa-miR-7151-3p hsa-miR-8057 hsa-miR-891a-3p
